MP_ABNORMAL_CHEMICAL_NOCICEPTION
Mus musculus, MSigDB 2026.2.Mm, Mammalian Phenotype Ontology

abnormal capability to sense pain elicited by chemical stimulation

Exact source: MP:0002735

Members (43):
Abcc4, Adcy1, Adcy8, Asic3, Bambi, Bhlhe22, Cacna1b, Calca, Cnr1, Drgx, Esr2, Faah, Gria1, Gria2, Grik1, Grin2a, Gt(ROSA)26Sor, Hdc, Htr3a, Kcna1, Kcnip3, Ngf, Nmur2, Ntrk1, Oprl1,
P2rx3, Phf24, Pirt, Pitx3, Pomk, Prokr1, Ptger1, Ptgir, Ptgs2, Scn9a, Slc12a6, Tacr1, Tafa4, Trim23, Trpa1, Trpm3, Trpv1, Trpv4
